MVK
Homo sapiens, Harmonizome dataset Pathway Commons Protein-Protein Interactions

mevalonate kinase. This gene encodes the peroxisomal enzyme mevalonate kinase. Mevalonate is a key intermediate, and mevalonate kinase a key early enzyme, in isoprenoid and sterol synthesis. Mevalonate kinase deficiency caused by mutation of this gene results in mevalonic aciduria, a disease characterized psychomotor retardation, failure to thrive, hepatosplenomegaly, anemia and recurrent febrile crises. Defects in this gene also cause hyperimmunoglobulinaemia D and periodic fever syndrome, a disorder characterized by recurrent episodes of fever associated with lymphadenopathy, arthralgia, gastrointestinal dismay and skin rash. Alternative splicing results in multiple transcript variants. [provided by RefSeq, Jul 2014] (NCBI Entrez Gene Database, 4598)

Link: http://www.ncbi.nlm.nih.gov/gene/4598
Set type: interacting protein
Association: protein-protein associations from low-throughput or high-throughput protein-protein interaction data
Measurement: association by data aggregation

Genes (7):
- EWSR1 (EWS RNA binding protein 1)
- GSS (glutathione synthetase)
- MAT1A (methionine adenosyltransferase 1A)
- POT1 (protection of telomeres 1)
- PPP1CB (protein phosphatase 1 catalytic subunit beta)
- TERF1 (telomeric repeat binding factor 1)
- UBC (ubiquitin C)
